Organism: Homo sapiens
Source: Harmonizome dataset Reactome Pathways
Set type: pathway
Association: protein-pathway associations from curated pathways
Measurement: association by literature curation

Genes (105):
- CD247 (CD247 molecule)
- IGLV5-37 (immunoglobulin lambda variable 5-37)
- GLYCAM1 (glycosylation dependent cell adhesion molecule 1 (pseudogene))
- RAET1E (retinoic acid early transcript 1E)
- ITGB7 (integrin subunit beta 7)
- VCAM1 (vascular cell adhesion molecule 1)
- JAML (junction adhesion molecule like)
- CD81 (CD81 molecule)
- IGLV3-22 (immunoglobulin lambda variable 3-22)
- KIR2DL4 (killer cell immunoglobulin like receptor, two Ig domains and long cytoplasmic tail 4)
- FCGR2B (Fc gamma receptor IIb)
- IGLV11-55 (immunoglobulin lambda variable 11-55 (non-functional))
- ITGB2 (integrin subunit beta 2)
- ICAM2 (intercellular adhesion molecule 2)
- SELL (selectin L)
- IGLV10-54 (immunoglobulin lambda variable 10-54)
- IGLC6 (immunoglobulin lambda constant 6)
- HLA-F (major histocompatibility complex, class I, F)
- FCGR3A (Fc gamma receptor IIIa)
- CRTAM (cytotoxic and regulatory T cell molecule)
- HLA-C (major histocompatibility complex, class I, C)
- NECTIN2 (nectin cell adhesion molecule 2)
- IGLV1-36 (immunoglobulin lambda variable 1-36)
- CD8A (CD8 subunit alpha)
- KLRG1 (killer cell lectin like receptor G1)
- KIR3DL2 (killer cell immunoglobulin like receptor, three Ig domains and long cytoplasmic tail 2)
- CD200R1 (CD200 receptor 1)
- ICAM3 (intercellular adhesion molecule 3)
- IGLC3 (immunoglobulin lambda constant 3 (Kern-Oz+ marker))
- IGLC1 (immunoglobulin lambda constant 1)
- LILRB1 (leukocyte immunoglobulin like receptor B1)
- IGKV4-1 (immunoglobulin kappa variable 4-1)
- IGLC7 (immunoglobulin lambda constant 7)
- TRBV12-3 (T cell receptor beta variable 12-3)
- HLA-B (major histocompatibility complex, class I, B)
- KLRK1 (killer cell lectin like receptor K1)
- C3 (complement C3)
- LILRB4 (leukocyte immunoglobulin like receptor B4)
- LILRB5 (leukocyte immunoglobulin like receptor B5)
- CD160 (CD160 molecule)
- CD200 (CD200 molecule)
- HCST (hematopoietic cell signal transducer)
- MICB (MHC class I polypeptide-related sequence B)
- ITGB1 (integrin subunit beta 1)
- IGLV2-18 (immunoglobulin lambda variable 2-18)
- CD96 (CD96 molecule)
- IFITM1 (interferon induced transmembrane protein 1)
- CXADR (CXADR cell adhesion molecule)
- B2M (beta-2-microglobulin)
- CD3G (CD3 gamma subunit of T-cell receptor complex)
- KIR2DL3 (killer cell immunoglobulin like receptor, two Ig domains and long cytoplasmic tail 3)
- ICAM4 (intercellular adhesion molecule 4 (Landsteiner-Wiener blood group))
- IGLV7-46 (immunoglobulin lambda variable 7-46)
- IGLV3-27 (immunoglobulin lambda variable 3-27)
- IGLV2-11 (immunoglobulin lambda variable 2-11)
- CD40LG (CD40 ligand)
- ICAM1 (intercellular adhesion molecule 1)
- HLA-A (major histocompatibility complex, class I, A)
- ULBP1 (UL16 binding protein 1)
- KIR2DL2 (killer cell immunoglobulin like receptor, two Ig domains and long cytoplasmic tail 2)
- KIR3DL1 (killer cell immunoglobulin like receptor, three Ig domains and long cytoplasmic tail 1)
- IGLV2-23 (immunoglobulin lambda variable 2-23)
- MADCAM1 (mucosal vascular addressin cell adhesion molecule 1)
- CD3E (CD3 epsilon subunit of T-cell receptor complex)
- KIR2DS1 (killer cell immunoglobulin like receptor, two Ig domains and short cytoplasmic tail 1)
- CD8B (CD8 subunit beta)
- MICA (MHC class I polypeptide-related sequence A)
- KLRD1 (killer cell lectin like receptor D1)
- KIR2DS2 (killer cell immunoglobulin like receptor, two Ig domains and short cytoplasmic tail 2)
- ITGA4 (integrin subunit alpha 4)
- CD3D (CD3 delta subunit of T-cell receptor complex)
- IGLV4-60 (immunoglobulin lambda variable 4-60)
- HLA-E (major histocompatibility complex, class I, E)
- PVR (PVR cell adhesion molecule)
- KLRC1 (killer cell lectin like receptor C1)
- ULBP3 (UL16 binding protein 3)
- IGLV1-40 (immunoglobulin lambda variable 1-40)
- TRBC1 (T cell receptor beta constant 1)
- LILRA1 (leukocyte immunoglobulin like receptor A1)
- IGLV3-16 (immunoglobulin lambda variable 3-16)
- IGLV8-61 (immunoglobulin lambda variable 8-61)
- IGLV7-43 (immunoglobulin lambda variable 7-43)
- IGKC (immunoglobulin kappa constant)
- IGLV4-3 (immunoglobulin lambda variable 4-3)
- IGLV3-25 (immunoglobulin lambda variable 3-25)
- TYROBP (transmembrane immune signaling adaptor TYROBP)
- CD226 (CD226 molecule)
- IGLV3-12 (immunoglobulin lambda variable 3-12)
- IGLV5-45 (immunoglobulin lambda variable 5-45)
- IGLV1-44 (immunoglobulin lambda variable 1-44)
- KIR2DL1 (killer cell immunoglobulin like receptor, two Ig domains and long cytoplasmic tail 1)
- IGLV2-33 (immunoglobulin lambda variable 2-33 (non-functional))
- LILRB3 (leukocyte immunoglobulin like receptor B3)
- CD34 (CD34 molecule)
- LILRB2 (leukocyte immunoglobulin like receptor B2)
- IGLC2 (immunoglobulin lambda constant 2)
- ITGAL (integrin subunit alpha L)
- TRAC (T cell receptor alpha constant)
- IGLV4-69 (immunoglobulin lambda variable 4-69)
- HLA-G (major histocompatibility complex, class I, G)
- IGKV1-5 (immunoglobulin kappa variable 1-5)
- CD19 (CD19 molecule)
- CD40 (CD40 molecule)
- IGHV7-81 (immunoglobulin heavy variable 7-81 (non-functional))
- CDH1 (cadherin 1)

Gene set: Immunoregulatory interactions between a Lymphoid and a non-Lymphoid cell
Link: http://www.reactome.org/PathwayBrowser/#/R-HSA-198933
